# cAMP binding

Organism: Saccharomyces cerevisiae S288C
Source: Gene Ontology annotations
Aspect: molecular function
Evidence codes: IBA biological aspect of ancestor

Binding to cAMP, the nucleotide cyclic AMP (adenosine 3',5'-cyclophosphate).

Genes annotated directly (1):
- BCY1 (cAMP-dependent protein kinase regulatory subunit BCY1): enables, IBA

Identifier: GO:0030552
Synonyms: 3',5' cAMP binding; 3',5'-cAMP binding; adenosine 3',5'-cyclophosphate binding; cyclic AMP binding
Parent terms: is a cyclic nucleotide binding; is a adenyl ribonucleotide binding; is a anion binding
